Relations of Homo sapiens CYP2A6 in curated interaction databases, through Pathway Commons

CYP2A6 interacts with CYB5A (BioGRID) [PMID 15680923]; CYP2A7 (IntAct/BioGRID) [PMID 28514442]; POR (BioGRID) [PMID 15680923]; RABAC1 (IntAct/BioGRID) [PMID 28514442, 33961781].